Organism: Homo sapiens
Source: ChEA3 tissue library, cervix
Content: genes co-expressed with the factor in samples of this tissue

Co-expressed genes (300):
TUT7, PUS10, CEP135, SERPINA10, FBXW7, CCDC81, ZNF708, RP11-402K9.1, CYB5R4, LYST, RALGAPA2, CNTRL, HAP1, SKIL, SPAG9, CYP27C1, SMC5, SRBD1, CCDC15, BAZ1A, XIAP, USP15, JMJD1C, RP11-310N16.1, ITK,
ITSN2, ODCP, UBE2W, MORC3, GPX2, FGD4, STK4, NUMB, STAP2, KLHL6, UPK1B, SPATA6L, EYA3, ATF7IP, STEAP2, TG, FUT9, RAB3IP, RP4-591B8.2, KIF3A, BCL2L15, TET2, GALNT4, MROH7, CREB5,
KIF6, ZNF850, TMEM154, CTD-2006C1.13, C9orf72, OR7E94P, RP11-124D2.7, NMNAT1, RETN, RPL12P21, MAP3K2, RSBN1L, GPBP1, ZNF681, DNAJB14, REL, ADAM17, STK17B, DCP2, MARCHF7, LIPG, ACKR2, RP11-400K9.1, TTC7B, LDHAL6A,
MANSC1, ELOC, PSTK, RPS4XP22, NCMAP, RP11-16F15.2, ZNF407, MGAM, DCUN1D1, ANKRD12, ETFBKMT, CHORDC1, MTCO3P5, ZNF675, EPG5, LRRC28, SGK3, HACD4, TERB1, CCDC82, MARCO, ZBTB43, LLPH, XRN1, SDCCAG8,
RRN3P1, RP11-851M3.1, HLA-DPA2, RABGAP1L, CATSPERG, DNTTIP2, HPSE, ZNF555, CRYZL1, ZNF382, MYO9A, ZNF663P, ZNF267, RNF141, SP4, CLEC17A, INAVA, PHACTR3, CNOT2, FRMD4B, POLK, ARHGAP26, TMEM50B, SYK, TBC1D7,
GLRA3, TANK, DUSP6, CEP89, ELOVL7, LCOR, PAG1, ZBTB18, RLF, PHF11, CCDC186, NUBPL, SGPL1, KCNJ5, CTD-2542C24.2, MINDY2, ZBED11, STX7, CLXN, RP11-383G10.3, MOK, TTLL7, RP11-163G10.2, CEP83, ACAP2,
DGKB, RASA2, RIT1, TSGA10, ING3, RP11-570L14.1, SLC47A2, SLC22A9, RPL21P1, DENND2C, ZNG1E, RP11-461G12.2, TRIM13, DNAJC3, ACTR3C, ZFYVE16, GUCY1B1, SENP7, PUM3, DICER1, SLC25A21, HLA-DRB4, FAM204A, ARHGAP15, ZNF430,
KLF2P4, HTR7P1, PPP2R3C, RPL9P32, P2RX4, LRRC57, MTBP, VTI1A, TMEM170A, NBPF25P, FCHO2, RP11-693N9.2, KATNBL1, FCAR, IL7, RP11-473O4.1, GLIPR1, MAPK8IP2, FCRL2, RP11-705C15.2, BAZ2B, ARID4B, GPATCH2L, MMP10, EFCAB6,
CYP4F8, S100A8, PRKY, RASGEF1B, RP11-244J10.1, KRR1P1, RAB21, STOML1, PBOV1, FCGR1BP, RP11-1085N6.1, QTMAN, RP11-203F10.6, RPL21P23, PGF, FCER1G, PTPRE, SMU1, HIVEP1, DMXL2, VPS8, AC016739.2, RP11-317B17.3, RP11-566K19.12, KCNJ15,
PAEP, TRAF3, ITGAX, SPC25, TBC1D23, EFCAB5, CRLF3, KCNK6, PNPLA8, ZNF844, NLRP8, MYNN, CATIP, PRDM2, CASP16P, MAN1C1, FLT1, RC3H1, RP11-819M15.2, ZNF93, IRGM, NEMF, TLL2, ZNF582, IGHVII-44-3,
DNAAF6, TMOD3, ZFP14, RP11-83A24.1, DOCK4, RPL21P28, NBN, PDE4DIP, POC1B, LILRA2, USP8, WDR31, UBXN2B, ZNF559, DDX43, CYLD, FAAP24, TLR2, GALC, CFAP206, F2RL3, ZNF626, ADAMTSL2, HECA, CDHR3,
RP11-260N14.1, ELF2, AC069542.1, RGS17P1, LY75, DNAJC5B, SAMM50P1, LMNTD1, SLC13A5, BMP2K, LYSET, SLC14A2, ATAD2B, RP11-139K1.2, RP11-346I3.2, SHOC2, AC006386.1, AC012005.1, SETP10, CXCL5, TSPAN14, AC012065.5, LIX1, ANKRD55, C9orf85

Transcription factor: USF3 (upstream transcription factor family member 3)
